Organism: Bos taurus
Source: Gene Ontology annotations
Aspect: biological process
Further genes annotated only to more specific terms: 678
Evidence codes: IBA biological aspect of ancestor; IEA electronic annotation; ISS sequence or structural similarity

Genes annotated directly (4):
- DDIT4 (DNA damage inducible transcript 4): involved in, ISS
- HMGA2 (high mobility group AT-hook 2): involved in, ISS; IBA
- IMPACT (impact RWD domain protein): involved in, ISS
- TGFBR1 (transforming growth factor beta receptor 1): involved in, ISS

Genes annotated directly: involved in, IEA (202):
A0AAA9TPG3, ABL1, ABR, ADCY1, ADCY10, ADCY2, ADCY3, ADCY4, ADCY5, ADCY6, ADCY7, ADCY8, ADCY9, AGER, ARHGEF11, ARHGEF12, ARHGEF3, ARHGEF4, ARHGEF5, ARHGEF6, ASB1, ASB10, ASB11, ASB13, ASB14,
ASB15, ASB16, ASB18, ASB2, ASB3, ASB4, ASB5, ASB6, ASB7, ASB8, ASB9, BCR, BID, BMX, BTK, CAMK1, CISH, CLNK, CRKL, CSK, CSPG4, CXCL8, DAPK1, DCDC1, DCDC2,
DCDC2B, DCDC2C, DCLK1, DCLK2, DCLK3, DCX, DEPDC1, DEPDC1B, DEPDC5, DEPDC7, DEPTOR, DLC1, DNMBP, DVL1, DVL2, DVL3, ECT2, ERBB2, FLOT1, FYN, GPR155, GPRC5B, GUCY1A1, GUCY1A2, GUCY1B1,
GUCY2C, GUCY2D, GUCY2F, HCK, HSPB1, IKBKE, ITK, ITSN1, JAK1, JAK2, KCTD9, LATS2, LCK, LOC112445816, MAP3K12, MAP3K13, MAP3K19, MAP3K2, MAP3K20, MAP3K4, MAP4K1, MARK2, MC1R, MCF2, MCF2L,
MVP, MYO9A, MYO9B, NCKAP1L, NEK11, NET1, NOD1, NOTCH2, NPR1, NPR2, NR4A3, NWD1, PIKFYVE, PLCB1, PLCB2, PLCB4, PLCD1, PLCD3, PLCD4, PLCE1, PLCG1, PLCG2, PLCH1, PLCH2, PLCL1,
PLCL2, PLCZ1, PLD1, PLD2, PLEK, PLEK2, PLEKHG7, PREX1, PREX2, PRKAG2, PRKD1, PRKD2, PRKG2, PSEN1, PSEN2, RAB40B, RAB40C, RAPGEF3, RAPGEF4, RAPGEF5, RASA2, RASA3, RASA4B, RASAL1, RASGRF1,
RELA, RGS11, RGS6, RGS7, RGS9, RHEBL1, RIPK1, RIPK3, RP1, RP1L1, RPS6KA1, RPS6KA2, RPS6KA3, RPS6KA4, RPS6KA5, RPS6KA6, SHC1, SHC2, SHC3, SHC4, SOCS1, SOCS2, SOCS3, SOCS4, SOCS5,
SOCS6, SOCS7, SPATA13, SPHK2, SPSB4, SRC, SRPK1, SRPK2, STK26, SYK, TEC, TERF2IP, TFRC, TGFBR3, TIAM2, TLR3, TNIK, VAV1, VAV2, VAV3, WARS1, WFS1, WNK1, WSB1, WSB2,
ZAP70, ZDHHC6

Genes annotated directly: involved in, IBA (66):
- AKT2 (AKT serine/threonine kinase 2)
- AVP (arginine vasopressin)
- BLNK (B cell linker)
- CAMK4 (calcium/calmodulin dependent protein kinase IV)
- CHEK1 (checkpoint kinase 1)
- DGKA (diacylglycerol kinase alpha)
- DGKE (diacylglycerol kinase epsilon)
- DGKG (diacylglycerol kinase gamma)
- DGKI (diacylglycerol kinase iota)
- DGKQ (diacylglycerol kinase theta)
- GRB14 (growth factor receptor bound protein 14)
- GRB7 (growth factor receptor bound protein 7)
- IRAK1 (interleukin 1 receptor associated kinase 1)
- IRAK2 (interleukin 1 receptor associated kinase 2)
- IRAK4 (interleukin 1 receptor associated kinase 4)
- LOC132343038
- LRRC39 (leucine rich repeat containing 39)
- LRRC40 (leucine rich repeat containing 40)
- LRRC58 (leucine rich repeat containing 58)
- LRRC63 (leucine rich repeat containing 63)
- LRRD1 (leucine rich repeats and death domain containing 1)
- MAK (male germ cell associated kinase)
- MAPK1 (mitogen-activated protein kinase 1)
- MAPK11 (mitogen-activated protein kinase 11)
- MAPK13 (mitogen-activated protein kinase 13)
- MAPK14 (mitogen-activated protein kinase 14)
- MAPK4 (mitogen-activated protein kinase 4)
- MAPK6 (mitogen-activated protein kinase 6)
- MAPK7 (mitogen-activated protein kinase 7)
- MAPKAPK2 (MAPK activated protein kinase 2)
- MAPKAPK3 (MAPK activated protein kinase 3)
- MARK4 (microtubule affinity regulating kinase 4)
- MAST1 (microtubule associated serine/threonine kinase 1)
- MASTL (microtubule associated serine/threonine kinase like)
- MELK (maternal embryonic leucine zipper kinase)
- MKNK1 (MAPK interacting serine/threonine kinase 1)
- MTERF4 (mitochondrial transcription termination factor 4)
- NIM1K (NIM1 serine/threonine protein kinase)
- NRG3 (neuregulin 3)
- OXT (oxytocin/neurophysin I prepropeptide)
- PAK1 (p21 (RAC1) activated kinase 1)
- PAK3 (p21 (RAC1) activated kinase 3)
- PAK5 (p21 (RAC1) activated kinase 5)
- PHLPP1 (PH domain and leucine rich repeat protein phosphatase 1)
- PHLPP2 (PH domain and leucine rich repeat protein phosphatase 2)
- PIDD1 (p53-induced death domain protein 1)
- PKN1 (protein kinase N1)
- PKN2 (protein kinase N2)
- PKN3 (protein kinase N3)
- PPP1R1B (protein phosphatase 1 regulatory inhibitor subunit 1B)
- PPP1R1C (protein phosphatase 1 regulatory inhibitor subunit 1C)
- PPP1R2 (protein phosphatase 1 regulatory inhibitor subunit 2)
- PRKCA (protein kinase C alpha)
- PRKCB (protein kinase C beta)
- PRKCG (protein kinase C gamma)
- PRKCH (protein kinase C eta)
- PRKCI (protein kinase C iota)
- PRKD3 (protein kinase D3)
- SH2B2 (SH2B adaptor protein 2)
- SHOC2 (SHOC2 leucine rich repeat scaffold protein)
- SRPK3 (SRSF protein kinase 3)
- STK25 (serine/threonine kinase 25)
- STK32A (serine/threonine kinase 32A)
- STK38 (serine/threonine kinase 38)
- TLK1 (tousled like kinase 1)
- TSSK1 (testis specific serine kinase 1)

Genes annotated directly: involved in, IBA; IEA (19):
PAK2, MARK1, MAP4K2, DGKK, MAP4K3, SGK3, MAP4K5, HASPIN, LRRK2, TCL1A, OXSR1, LAX1, NOD2, MAPK3, SIK1, SIK2, NLK, STK17A, STK17B

Genes annotated directly: involved in, IEA; IBA (5):
JAK3 PAG1 SH3BP5 SH3BP5L TYK2

Genes annotated directly: involved in, ISS; IEA (4):
- FLCN (folliculin)
- PPM1F (protein phosphatase, Mg2+/Mn2+ dependent 1F)
- SCG2 (secretogranin II)
- TMEM106A (transmembrane protein 106A)

GO term: intracellular signal transduction
The process in which a signal is passed on to downstream components within the cell, which become activated themselves to further propagate the signal and finally trigger a change in the function or state of the cell.
Identifier: GO:0035556
Parent terms: is a signal transduction
Child terms with annotated genes: cell cycle checkpoint signaling (98); ER-nucleus signaling pathway (18); osmosensory signaling pathway (3); intracellular receptor signaling pathway (116); endoplasmic reticulum unfolded protein response (41); stress-activated protein kinase signaling cascade (7); TOR signaling (18); mitochondria-nucleus signaling pathway (1); hippo signaling (19); signal transduction in response to DNA damage (88); phosphatidylinositol-mediated signaling (16); protein kinase C signaling (2); signal transduction by p53 class mediator (41); intrinsic apoptotic signaling pathway (86); hypoxia-inducible factor-1alpha signaling pathway (1); intracellular signaling cassette (382)
